ACCACAG
Mus musculus, miEAA, miRBase Seed family mature

microRNAs (2):
- mmu-miR-140-3p
- mmu-miR-497b
